Colletotrichum gloeosporioides Cg-14: curated Gene Ontology annotations
Source: UniProt-GOA
Evidence codes: IC inferred by curator; IDA direct assay; ISS sequence or structural similarity

linoleic acid metabolic process (biological process, GO:0043651)
- CGLO_15145 (Manganese lipoxygenase): involved in, IC PMID:26113537

extracellular region (cellular component, GO:0005576)
- CGLO_15145: located in, ISS

linoleate 11-lipoxygenase activity (molecular function, GO:0050584)
- CGLO_15145: enables, ISS; enables, IDA PMID:26113537

linoleate 9S-lipoxygenase activity (molecular function, GO:1990136)
- CGLO_15145: enables, IDA PMID:26113537
